Disease: gamma-glutamyl transpeptidase deficiency
Species: Caenorhabditis elegans
Database: Alliance of Genome Resources disease annotations
Description: An amino acid metabolic disorder characterized by accumulation of glutathione in the plasma and urine that has material basis in homozygous or compound heterozygous mutation in GGT1 on 22q11.23.
Identifier: DOID:0111257
Synonyms: gamma-glutamyl transferase deficiency; gamma-glutamyltransferase deficiency; Gamma-glutamyltranspeptidase deficiency; GGT1 deficiency; GGT DEFICIENCY; Glutathionuria
Parent terms: is a autosomal recessive disease; is a amino acid metabolic disorder
Evidence codes: IEA electronic annotation

Associated genes (4):
- C53D5.5 (Gamma-glutamyltranspeptidase 1): implicated via orthology, IEA based on GGT1 (Hsa)
- H14N18.4 (Gamma-glutamyltranspeptidase 1): implicated via orthology, IEA based on GGT1 (Hsa)
- T03D8.6 (Gamma-glutamyltransferase;Gamma-glutamyltranspeptidase 1): implicated via orthology, IEA based on GGT1 (Hsa)
- Y7A9A.1 (Gamma-glutamyltranspeptidase 1): implicated via orthology, IEA based on GGT1 (Hsa)
